Gene list: Myeloid Cell Spleen CL:0000763
Species: Mus musculus
Database: Enrichr library Tabula Muris
Set type: marker genes of a cell type
Resource: https://tabula-muris.ds.czbiohub.org/

Genes (65):
- Zbtb46 (zinc finger and BTB domain containing 46)
- Sirpa (signal-regulatory protein alpha)
- Fgr (FGR proto-oncogene, Src family tyrosine kinase)
- Csf2ra (colony stimulating factor 2 receptor, alpha, low-affinity (granulocyte-macrophage))
- Atp1a3 (ATPase, Na+/K+ transporting, alpha 3 polypeptide)
- Treml4 (triggering receptor expressed on myeloid cells-like 4)
- Slamf8 (SLAM family member 8)
- Csf2rb (colony stimulating factor 2 receptor, beta, low-affinity (granulocyte-macrophage))
- Cd300a (CD300A molecule)
- Gsr (glutathione reductase)
- Dhrs9 (dehydrogenase/reductase 9)
- Tlr5 (toll-like receptor 5)
- Pram1 (PML-RAR alpha-regulated adaptor molecule 1)
- Dock5 (dedicator of cytokinesis 5)
- Tbc1d8 (TBC1 domain family, member 8)
- Pilra (paired immunoglobin-like type 2 receptor alpha)
- Batf3 (basic leucine zipper transcription factor, ATF-like 3)
- Il1b (interleukin 1 beta)
- Anpep (alanyl aminopeptidase, membrane)
- Cd300ld (CD300 molecule like family member d)
- Tnfaip2 (tumor necrosis factor, alpha-induced protein 2)
- Itgax (integrin alpha X)
- Clec7a (C-type lectin domain family 7, member a)
- Ptpro (protein tyrosine phosphatase receptor type O)
- Mmp9 (matrix metallopeptidase 9)
- Adam8 (a disintegrin and metallopeptidase domain 8)
- Ifitm1 (interferon induced transmembrane protein 1)
- Lilrb4a (leukocyte immunoglobulin-like receptor, subfamily B, member 4A)
- Fpr1 (formyl peptide receptor 1)
- Clec4e (C-type lectin domain family 4, member e)
- Csf3r (colony stimulating factor 3 receptor)
- Mefv (Mediterranean fever)
- Fcer1g (Fc receptor, IgE, high affinity I, gamma polypeptide)
- Pirb (paired Ig-like receptor B)
- Adam23 (a disintegrin and metallopeptidase domain 23)
- Ace (angiotensin I converting enzyme)
- Havcr2 (hepatitis A virus cellular receptor 2)
- Tgfbi (transforming growth factor, beta induced)
- Pygl (liver glycogen phosphorylase)
- Gpr35 (G protein-coupled receptor 35)
- C5ar1 (complement component 5a receptor 1)
- S100a4 (S100 calcium binding protein A4)
- Tcf7l2 (transcription factor 7 like 2, T cell specific, HMG box)
- Slc11a1 (solute carrier family 11 (proton-coupled divalent metal ion transporters), member 1)
- Tbc1d9 (TBC1 domain family, member 9)
- Apobr (apolipoprotein B receptor)
- Nlrp3 (NLR family, pyrin domain containing 3)
- Emilin2 (elastin microfibril interfacer 2)
- Tyrobp (TYRO protein tyrosine kinase binding protein)
- Gpr141 (G protein-coupled receptor 141)
- Cd300e (CD300E molecule)
- Fpr2 (formyl peptide receptor 2)
- Clec4d (C-type lectin domain family 4, member d)
- Igsf6 (immunoglobulin superfamily, member 6)
- Hfe (homeostatic iron regulator)
- Cd300lb (CD300 molecule like family member B)
- Nav1 (neuron navigator 1)
- Prr5l (proline rich 5 like)
- Gda (guanine deaminase)
- Apoc2 (apolipoprotein C2)
- Mpeg1 (macrophage expressed gene 1)
- Alox5ap (arachidonate 5-lipoxygenase activating protein)
- Lst1 (leukocyte specific transcript 1)
- Tifab (TRAF-interacting protein with forkhead-associated domain, family member B)
- Cadm3 (cell adhesion molecule 3)
